# xeroderma pigmentosum group C

Organism: Rattus norvegicus
Source: Alliance of Genome Resources disease annotations
Evidence codes: IEA electronic annotation

A xeroderma pigmentosum characterized by increased propensity to develop malignant melanoma that has material basis in mutation in the XPC gene on chromosome 3p25.

Associated genes (1):
- Xpc (XPC complex subunit, DNA damage recognition and repair factor): implicated via orthology, IEA based on XPC (Hsa), Xpc (Mmu)

Identifier: DOID:0110844
Synonyms: Xeroderma Pigmentosum, Complementation Group C; xeroderma pigmentosum III; XP3; XPC; XPCC; XP group C
Parent terms: is a xeroderma pigmentosum
